Compounds and their targets, DGIdb
Organism: Homo sapiens

(R)-FELODIPINE: CYP3A4 (DTC); CYP2C9 (DTC); CYP2C19 (DTC)
RO 04-6790: CYP3A4 (DTC); CYP2C9 (DTC); HTR6 (inhibitor; GuideToPharmacology)
INDOMETHACIN MORPHOLINYLAMIDE: CYP3A4 (DTC); CYP2C9 (DTC); TSHR (DTC)
METHAPHIT: CYP3A4 (DTC); CYP2D6 (DTC)
PIPERIDOLATE: CYP3A4 (DTC); CYP2D6 (DTC)
L-687384: CYP3A4 (DTC); CYP2D6 (DTC)
IMAZODAN: CYP3A4 (DTC); CYP2D6 (DTC); CYP1A2 (DTC)
RS-39604: CYP3A4 (DTC); CYP2D6 (DTC); TP53 (DTC)
AMPEROZIDE: CYP3A4 (DTC); DRD1 (DTC)
L741742: CYP3A4 (DTC); DRD4 (inhibitor; GuideToPharmacology)
CANAVANINE: CYP3A4 (DTC); EHMT2 (DTC)
BENFLUOREX HYDROCHLORIDE: CYP3A4 (DTC); EHMT2 (DTC); AR (DTC)
BENZPIPERYLON: CYP3A4 (DTC); GLP1R (DTC)
OXETHAZAINE: CYP3A4 (DTC); HIF1A (DTC); CYP2D6 (DTC)
LECANORIC ACID: CYP3A4 (DTC); HPGD (DTC)
PAEONOL: CYP3A4 (DTC); HPGD (DTC)
NSC-62406: CYP3A4 (DTC); HPGD (DTC); ALDH1A1 (DTC)
6-3'-DIMETHYLFLAVONE: CYP3A4 (DTC); HSD17B10 (DTC)
CORALYNE: CYP3A4 (DTC); HSD17B10 (DTC)
ACACETIN DIACETATE: CYP3A4 (DTC); HSD17B10 (DTC)
NSC-102029: CYP3A4 (DTC); HSD17B10 (DTC)
CITROPTEN: CYP3A4 (DTC); HSD17B10 (DTC)
HARMOL HYDROCHLORIDE: CYP3A4 (DTC); HSD17B10 (DTC)
[3H]WAY100635: CYP3A4 (DTC); HTR1A (inhibitor; GuideToPharmacology); DRD4 (agonist; GuideToPharmacology)
MEBEVERINE HYDROCHLORIDE: CYP3A4 (DTC); IDH1 (DTC)
ISOQUINE: CYP3A4 (DTC); KCNH2 (TTD); CYP2D6 (TTD)
DIHYDROXYPHENYLGLYCINE: CYP3A4 (DTC); KDM4E (DTC)
MUNDULONE ACETATE: CYP3A4 (DTC); MAPK1 (DTC); APEX1 (DTC)
ISOEUGENITOL: CYP3A4 (DTC); MAPT (DTC)
ZOLANTIDINE: CYP3A4 (DTC); MTOR (DTC); CYP2D6 (DTC)
NITROMIDE: CYP3A4 (DTC); NFE2L2 (DTC)
WHILE OLIVETOL: CYP3A4 (DTC); NFE2L2 (DTC); AR (DTC)
DICHLORODIPHENYLDICHLOROETHYLENE: CYP3A4 (DTC); NFE2L2 (DTC); RORC (DTC)
PENTOSALEN: CYP3A4 (DTC); PLK1 (DTC)
4,4'-THIODIANILINE: CYP3A4 (DTC); RACGAP1 (DTC)
MORICIZINE: CYP3A4 (DTC); SCN5A (TEND, TTD, TdgClinicalTrial)
PRE-084: CYP3A4 (DTC); SIGMAR1 (agonist; GuideToPharmacology)
6-METHYLFLAVONE: CYP3A4 (DTC); TAS2R39 (inhibitor; GuideToPharmacology)
TRIACETYLRESVERATROL: CYP3A4 (DTC); TP53 (DTC)
CAULIBUGULONE C: CYP3A4 (DTC); TP53 (DTC); BLM (DTC)
